Organism: Mus musculus
Source: Rat Genome Database disease ontology annotations
Evidence codes: IAGP association of genotype and phenotype; ISO sequence orthology

Genes annotated directly (46):
- Actc1 (actin, alpha, cardiac muscle 1): ISO from ClinVar PMID:10966831
- Actn2 (actinin alpha 2): ISO from ClinVar PMID:14567970; ISO from ClinVar PMID:16199547
- Ankrd1 (ankyrin repeat domain 1): ISO from ClinVar PMID:16199547
- Bag3 (BCL2-associated athanogene 3): ISO from ClinVar PMID:25741868
- Cacna1c (calcium channel, voltage-dependent, L type, alpha 1C subunit): ISO from ClinVar PMID:25741868
- Calr3 (calreticulin 3): ISO from ClinVar PMID:16199547
- Cav3 (caveolin 3): ISO from CTD; ISO from OMIM; ISO from ClinVar PMID:09536092
- Csrp3 (cysteine and glycine-rich protein 3): ISO from ClinVar PMID:12642359; ISO from ClinVar PMID:16352453
- Dsg2 (desmoglein 2): ISO from ClinVar PMID:17105751
- Dsp (desmoplakin): ISO from ClinVar PMID:18632414
- Fhl1 (four and a half LIM domains 1): ISO from ClinVar
- Gjd2os (gap junction protein, delta 2 opposite strand): ISO from ClinVar PMID:10966831
- Gla (galactosidase, alpha): ISO from ClinVar PMID:11668641
- Ilk (integrin linked kinase): ISO from ClinVar PMID:24033266
- Jph2 (junctophilin 2): ISO from ClinVar
- Jup (junction plakoglobin): ISO from ClinVar PMID:21859740
- Lama4 (laminin, alpha 4): ISO from ClinVar PMID:24033266
- Ldb3 (LIM domain binding 3): ISO from ClinVar PMID:28492532
- Lmna (lamin A): ISO from ClinVar PMID:10580070; ISO from ClinVar PMID:12057196
- Lztr1 (leucine-zipper-like transcriptional regulator, 1): ISO from ClinVar PMID:24362817
- Mir208b (microRNA 208b): ISO from ClinVar PMID:25741868
- Mybpc3 (myosin binding protein C, cardiac): ISO from ClinVar PMID:10024348; ISO from ClinVar PMID:10521296; ISO from ClinVar PMID:11499718; 9 more
- Myh6 (myosin, heavy polypeptide 6, cardiac muscle, alpha): IAGP from MouseDO; ISO from CTD; ISO from ClinVar PMID:11815426
- Myh7 (myosin, heavy polypeptide 7, cardiac muscle, beta): ISO from CTD; ISO from OMIM; ISO from ClinVar PMID:10024460; 34 more
- Myh7b (myosin, heavy chain 7B, cardiac muscle, beta): ISO from ClinVar
- Myl2 (myosin, light polypeptide 2, regulatory, cardiac, slow): ISO from ClinVar PMID:08673105
- Myl3 (myosin, light polypeptide 3): ISO from ClinVar PMID:11174330; ISO from ClinVar PMID:24033266
- Mylk2 (myosin, light polypeptide kinase 2, skeletal muscle): ISO from CTD; ISO from OMIM; ISO from ClinVar PMID:11733062
- Mypn (myopalladin): ISO from ClinVar PMID:25741868
- Nexn (nexilin): ISO from ClinVar PMID:25741868
- Obscn (obscurin, cytoskeletal calmodulin and titin-interacting RhoGEF): ISO from ClinVar PMID:25741868
- Oxtr (oxytocin receptor): ISO from ClinVar PMID:09536092
- Pgap3 (post-GPI attachment to proteins 3): ISO from ClinVar PMID:25741868
- Pkp2 (plakophilin 2): ISO from ClinVar PMID:19955750
- Prkag2 (protein kinase, AMP-activated, gamma 2 non-catalytic subunit): ISO from ClinVar PMID:10355918; ISO from ClinVar PMID:25741868
- Raf1 (Raf1 proto-oncogene, serine/threonine kinase): ISO from ClinVar PMID:17603482
- Ryr2 (ryanodine receptor 2, cardiac): ISO from ClinVar PMID:12459180
- Scn5a (sodium channel, voltage-gated, type V, alpha): ISO from ClinVar PMID:10690282; ISO from ClinVar PMID:11823453
- Taf10 (TATA-box binding protein associated factor 10): ISO from ClinVar PMID:25741868
- Tcap (titin-cap): ISO from ClinVar PMID:10655062
- Tnni3 (troponin I, cardiac 3): ISO from ClinVar PMID:10098965; ISO from ClinVar PMID:11735257
- Tnnt2 (troponin T2, cardiac): ISO from ClinVar PMID:10085122; ISO from ClinVar PMID:11560853
- Tpm1 (tropomyosin 1, alpha): ISO from ClinVar PMID:10400910
- Ttn (titin): ISO from ClinVar PMID:18414213; ISO from ClinVar PMID:23396983; ISO from ClinVar PMID:25741868
- Ttr (transthyretin): ISO from ClinVar PMID:1355416
- Vcl (vinculin): ISO from ClinVar PMID:11815424

Disease: hypertrophic cardiomyopathy 1
A familial hypertrophic cardiomyopathy that has material basis in heterozygous mutation in the MYH7 gene on chromosome 14q12.
Identifier: DOID:0110307
Synonyms: ASH; asymmetric septal hypertrophy; cardiomyopathy, familial hypertrophic 1; CARDIOMYOPATHY, HYPERTROPHIC, MIDVENTRICULAR, DIGENIC; CMH; CMH1
Parent terms: is a familial hypertrophic cardiomyopathy
